# SHOX2 (SHOX homeobox 2)

Organism: Homo sapiens
Source: ChEA3 tissue library, liver
Content: genes co-expressed with the factor in samples of this tissue

Co-expressed genes (300):
IL17REL, TCF24, GFPT2, DDIT4, SYN2, HOXC6, CLMP, PI15, SH3PXD2B, MPP2, YEATS2, CEMIP, PRRX1, HILPDA, ANGPTL4, PPP1R14C, ADAM12, P4HA3, MEDAG, CFAP96, IGFBP5, RP11-557C9.3, AOC2, ITGA5, GAS1,
CCN4, CD109, FBXO32, PPP1R18, CSNK1E, GJC1, CSF3, LEP, GPR173, CHI3L2, ADPRHL1, TGFBI, XYLT1, HTRA3, HSPG2, INHBA, MROH9, TNFAIP6, MMP3, ZNF560, DUSP26, COL6A3, NBL1, NOTCH3, KRTAP21-2,
MMP2, LHX6, ENO2, RHOQ, HOXC10, STAC2, IL24, TIMP4, TULP3, HAS1, DNAH10, TWIST1, ARHGEF19, HK2, DHX40, OSMR, ADAMTS4, SLC6A6, PTPN1, POPDC1, TRPC1, SPOCK1, A4GALT, IER3, NYAP1,
TTC4P1, STC2, SAMD8, HOXC5, TIMP1, CDH13, YY1P2, OLAH, RFX8, YBX3, ITGA10, KIRREL1, RNF19B, MCM6, STC1, TFPI2, DLG4, CCKAR, RPSAP52, CACNB1, RECQL, ADARB1, CHRNA9, COL6A2, ICAM5,
RP11-197B12.1, COL4A2, PANX2, GALNT15, SWAP70, STK39, FMNL3, ABL1, POSTN, PDGFRB, NUP188, EN1, HRH1, MRC2, RAB23, ADM, ESYT2, SIX2, RHCG, CA12, RASD2, IL1A, HSPB2, RIBC2, HOXC4,
PHF19, KRTAP19-8, TTLL8, LRP11, CBL, OTX1, PTPDC1, RASSF8, FN1, KPNB1, NRXN2, RP11-331O9.2, DCN, FLT1, HMGXB4, ULBP1, POPDC3, ACAN, RP11-540B6.3, NRCAM, LUZP1, SLC41A1, TRIM49D1, MTHFD2, RP11-155G14.5,
HOXC8, LIMS4, TMEM184B, SNAI1, WDR86, FAM219A, NRIP3, NODAL, PHC2, SESTD1, DENND5A, ADAM17, NAV1, TP73, KLF17, CNTNAP1, SMTN, LDHA, HOXC9, MTHFD1L, CHRM4, PRKD3, DDX50, RAD21, CPM,
GARIN5B, ADAMTS7, IRX3, RP11-272M24.2, LCN1, STK38L, FTLP15, COL4A1, KLF7, TRIM36, COLGALT1, COL16A1, DGKH, ULBP2, RALA, SPRY3, PRKDC, STRIP2, APOD, PHF13, RNF145, JCAD, SERPINE1, PHF21A, SLC28A2,
CTD-2319I12.3, CCR10, HAS2, KCNK2, EFL1, UBXN7, ERMN, DNMT1, MEIS3, PLCB3, TRAF3IP2, ASF1B, SHISAL1, SLC9A5, INSL5, RCN3, SLFN11, GNB1, CBX1, MMP14, MCHR1, PSMC3IP, NOTCH2, RP1-290F12.3, STON1,
HOMER3, TNC, KDM3A, STXBP1, ABI3BP, GTF2IRD1, OSBPL5, GPR107, POFUT4, SULF1, RAB11FIP5, SLAMF8, POU3F4, CCNE2, MXRA7, SPOCD1, PRPF8, SYDE1, LMNB2, SLC7A1, AKT3, SPRED3, CHAF1B, ADCY3, LAMB1,
XRCC6, DENND3, CER1, FOXC2, GNL1, HOXD10, ABL2, RP11-132M7.2, NETO2, SPINDOC, GTSE1, POLR3D, TMEM132A, CXCL8, TIPE3, SLC4A7, RP11-314N13.10, FOXC1, SCNN1G, EMP1, RP11-467D10.2, BCL6, SLC16A3, CHD3, E2F7,
AK4P3, ZEB1, PLPPR5, AMPD3, RACGAP1, MAP4, CRTAP, SSRP1, ASPNAT, MYBPH, SUSD6, TCF19, IL31RA, PPFIA4, NIBAN2, SGCB, CDR2L, HOXA9, RRM1, TRIM49D2, CAMSAP2, MICB, ELOVL3, VEGFA, AMPH
